Fragile Nails
Homo sapiens, Harmonizome dataset DisGeNET Gene-Phenotype Associations

Nails that easily break. (Human Phenotype Ontology, HP_0001808)

Link: https://www.disgenet.org/browser/0/1/0/C1856963
Set type: phenotype
Association: gene-phenotype associations curated from genetic association studies
Measurement: genetic association by data aggregation from genome-wide association and other genetic association studies

Genes (27):
- HEPHL1 (hephaestin like 1)
- TRPS1 (transcriptional repressor GATA binding 1)
- LAMB3 (laminin subunit beta 3)
- LMNA (lamin A/C)
- CARS1 (cysteinyl-tRNA synthetase 1)
- KRT14 (keratin 14)
- FTL (ferritin light chain)
- EFNB1 (ephrin B1)
- PRKD1 (protein kinase D1)
- GTF2E2 (general transcription factor IIE subunit 2)
- SLURP1 (secreted LY6/PLAUR domain containing 1)
- ERCC3 (ERCC excision repair 3, TFIIH core complex helicase subunit)
- COL17A1 (collagen type XVII alpha 1 chain)
- RNF113A (ring finger protein 113A)
- MSX1 (msh homeobox 1)
- MPLKIP (M-phase specific PLK1 interacting protein)
- HRAS (HRas proto-oncogene, GTPase)
- DLX3 (distal-less homeobox 3)
- LAMC2 (laminin subunit gamma 2)
- LAMA3 (laminin subunit alpha 3)
- ATP6V0A2 (ATPase H+ transporting V0 subunit a2)
- ITGB4 (integrin subunit beta 4)
- ERCC2 (ERCC excision repair 2, TFIIH core complex helicase subunit)
- TRIP12 (thyroid hormone receptor interactor 12)
- GTF2H5 (general transcription factor IIH subunit 5)
- GJB6 (gap junction protein beta 6)
- GJA1 (gap junction protein alpha 1)
